Organism: Homo sapiens
Source: Gene Ontology annotations
Aspect: molecular function
Evidence codes: IDA direct assay; IEA electronic annotation

Genes annotated directly (4):
- SLC22A1 (solute carrier family 22 member 1): enables, IDA PMID:21128598; IEA
- SLC22A2 (solute carrier family 22 member 2): enables, IDA PMID:21128598; IEA
- SLC45A4 (solute carrier family 45 member 4): enables, IDA (part of behavioral response to pain; occurs in plasma membrane) PMID:40836097
- SLC47A1 (solute carrier family 47 member 1): enables, IDA PMID:21128598

Further genes annotated to more specific terms (2):
ATP13A4 ATP13A3

GO term: putrescine transmembrane transporter activity
Enables the transfer of putrescine from one side of a membrane to the other. Putrescine is 1,4-diaminobutane, the polyamine formed by decarboxylation of ornithine and the metabolic precursor of spermidine and spermine.
Identifier: GO:0015489
Parent terms: is a polyamine transmembrane transporter activity
Child terms with annotated genes: ABC-type putrescine transporter activity (2)
